# MP:0003883 enlarged stomach

Organism: Mus musculus
Source: Enrichr library MGI Mammalian Phenotype 2017
Set type: genes associated with a phenotype

Genes (11):
- Agr2 (anterior gradient 2)
- Atp4a (ATPase, H+/K+ exchanging, gastric, alpha polypeptide)
- Hrh2 (histamine receptor H2)
- Gucy1b1 (guanylate cyclase 1, soluble, beta 1)
- Il6st (interleukin 6 signal transducer)
- Kcne2 (potassium voltage-gated channel, Isk-related subfamily, gene 2)
- Kcnq1 (potassium voltage-gated channel, subfamily Q, member 1)
- Mcoln1 (mucolipin 1)
- Nrxn1 (neurexin I)
- Sst (somatostatin)
- Stk11 (serine/threonine kinase 11)
